Organism: Homo sapiens
Source: miEAA, MNDR precursor

microRNAs (12):
hsa-mir-1184-1, hsa-mir-124-2, hsa-mir-124-3, hsa-mir-151a, hsa-mir-1972-1, hsa-mir-203a, hsa-mir-371a, hsa-mir-451a, hsa-mir-486-1, hsa-mir-509-1, hsa-mir-663a, hsa-mir-664a

microRNA set: Crohn Disease
